Organism: Candida albicans SC5314
Source: Gene Ontology annotations
Aspect: biological process
Evidence codes: IMP mutant phenotype

Genes annotated directly (2):
- RAD9 (chromatin-binding protein): acts upstream of or within, IMP PMID:38921373
- RAD53 (serine/threonine/tyrosine protein kinase): acts upstream of or within, IMP PMID:38921373

Further genes annotated to more specific terms (127):
- TRP99 (Trp99p)
- SSK2 (mitogen-activated protein kinase kinase kinase)
- CMK1 (protein kinase)
- PTC6 (type 2C protein phosphatase)
- MXR1 (peptide-methionine-S-sulfoxide reductase)
- AHP2 (Ahp2p)
- SLP3
- PEX1 (AAA family ATPase peroxin 1)
- CKA2 (casein kinase 2 catalytic subunit)
- DDR48 (DNA damage-responsive protein 48)
- CAALFM_C500810CA (uncharacterized protein)
- GPX3 (Gpx3p)
- TLO1 (Tlo1p)
- CCZ1
- MRE11 (MRX complex nuclease subunit)
- SSK1 (mitogen-activated protein kinase kinase kinase)
- YHB5 (Yhb5p)
- SOD5 (Sod5p)
- TSA1 (thioredoxin peroxidase)
- CAALFM_C702080WA (uncharacterized protein)
- SOD4 (Sod4p)
- HSP21 (Hsp21p)
- PBS2 (mitogen-activated protein kinase kinase)
- CAALFM_C202230CA (uncharacterized protein)
- GRE2 (Gre2p)
- FDH3 (bifunctional alcohol dehydrogenase/S-(hydroxymethyl)glutathione dehydrogenase)
- CAALFM_C205060CA (sulfiredoxin)
- GIS2 (mRNA-binding translational activator)
- HNV1
- RTG3 (Rtg3p)
- PST3 (flavodoxin-like fold family protein)
- RCK2 (serine/threonine protein kinase)
- AQY1 (Aqy1p)
- CTA26 (Cta26p)
- CDR1 (ATP-binding cassette multidrug transporter)
- CAALFM_CR05980WA (ubiquitin-specific protease)
- SOD1 (superoxide dismutase)
- CHK1 (Chk1p)
- YHB4 (Yhb4p)
- WSS1
- RFX2 (Rfx2p)
- CAT1 (catalase A)
- TRX1 (thioredoxin)
- YHB1 (Yhb1p)
- ARF1 (Arf1p)
- GPX31
- GST2 (glutathione S-transferase GST2)
- ALO1 (D-arabinono-1,4-lactone oxidase)
- CWT1 (Cwt1p)
- MKC1 (mitogen-activated serine/threonine-protein kinase)
- NCE103 (carbonate dehydratase)
- CAALFM_C101040WA (peptide-methionine (R)-S-oxide reductase)
- STP2 (Stp2p)
- SLN1 (Sln1p)
- ZTA1
- HAT2 (Hat2p)
- GOA1 (Goa1p)
- NIK1 (Nik1p)
- CAALFM_C501560CA (glutathione-disulfide reductase)
- TPS2 (trehalose-phosphatase)
- GAL10 (bifunctional UDP-glucose 4-epimerase/aldose 1-epimerase)
- PHO84 (phosphate transporter)
- RAD50 (MRX complex DNA-binding subunit)
- TFP1 (H(+)-transporting V1 sector ATPase subunit A)
- AFT2 (Aft2p)
- MPS1 (serine/threonine/tyrosine protein kinase)
- PRN1 (Prn1p)
- SAC6 (fimbrin)
- ADA2 (chromatin-binding transcription regulator)
- TSA1B (Tsa1bp)
- YCP4 (flavodoxin-like fold family protein)
- SKY1
- CCS1 (copper chaperone)
- POS5 (NADH kinase)
- AHP1 (thioredoxin peroxidase)
- CAALFM_C204490WA (uncharacterized protein)
- SFP1 (zinc-coordinating transcription factor)
- MSB2 (Msb2p)
- CDR2 (Cdr2p)
- GLR1 (glutathione-disulfide reductase)
- PRX1 (thioredoxin peroxidase)
- SOD3 (Sod3p)
- ZCF29 (Zcf29p)
- CAP1 (DNA-binding transcription factor)
- CCP1 (cytochrome-c peroxidase)
- CIP1 (Cip1p)
- YBP1 (Ybp1p)
- MDR1 (Mdr1p)
- DOT5 (thioredoxin peroxidase)
- HAT1 (histone acetyltransferase catalytic subunit)
- HAP42 (Hap42p)
- MAD2 (spindle checkpoint protein)
- SOD6 (Sod6p)
- PPZ1 (salt homeostasis regulator)
- YDJ1 (type I HSP40 co-chaperone)
- RHR2 (glycerol-1-phosphatase)
- NDT80 (transcription factor)
- SKN7 (kinase-regulated stress-responsive transcription factor)
- PST1 (Pst1p)
- RAS1 (Ras family GTPase)
- YFH1 (ferroxidase)
- YPD1 (Ypd1p)
- GRX1 (Grx1p)
- PTC1 (type 2C protein phosphatase)
- GPX1 (Gpx1p)
- CMK2 (calmodulin-dependent protein kinase)
- CTA4 (oleate-activated transcription factor)
- RTG1 (Rtg1p)
- VPS34 (phosphatidylinositol 3-kinase)
- CMP1 (calcineurin catalytic subunit A)
- TAC1 (Tac1p)
- GPX2 (Gpx2p)
- PST2 (Pst2p)
- CBK1 (serine/threonine protein kinase)
- DPB4 (DNA polymerase epsilon noncatalytic subunit)
- CAALFM_C502690WA (uncharacterized protein)
- SSU81 (osmosensor)
- HOG1 (mitogen-activated protein kinase)
- DAL81 (Dal81p)
- RAD52 (recombinase)
- RAP1 (DNA-binding transcription factor)
- FLC2 (flavin adenine dinucleotide transporter)
- CAALFM_C103870CA (uncharacterized protein)
- CUB1
- TRR1 (thioredoxin-disulfide reductase)
- TTR1 (dithiol glutaredoxin)
- MED3 (Med3p)

GO term: cellular response to chemical stress
Any process that results in a change in state or activity of a cell (in terms of movement, secretion, enzyme production, gene expression, etc.) as a result of a chemical stimulus indicating the organism is under stress.
Identifier: GO:0062197
Parent terms: is a cellular response to stress; is a cellular response to chemical stimulus
Child terms with annotated genes: cellular response to oxidative stress (103); cellular response to osmotic stress (21); cellular response to nitrosative stress (9)
